Organism: Caenorhabditis elegans
Source: WormEnrichr library RNAi Phenotypes WormBase 2018
Set type: genes associated with a phenotype

Genes (17):
- sod-2 (Superoxide dismutase)
- clk-2 (Telomere length regulation protein clk-2)
- cyp-33E1 (CYtochrome P450 family)
- hipr-1 (Huntington interacting protein related 1)
- shn-1 (Protein shank)
- sod-3 (Superoxide dismutase)
- cyp-33C8 (CYtochrome P450 family)
- C08A9.3 (SID1 transmembrane family member 1)
- frh-1 (Frataxin, mitochondrial)
- cls-1 (Protein CLASP-1)
- exc-15 (NADP-dependent oxidoreductase domain-containing protein)
- nhx-2 (Na(+)/H(+) exchanger protein 2)
- calu-1 (EF-hand domain-containing protein;Reticulocalbin-3)
- inos-1 (Inositol-3-phosphate synthase)
- cyp-33E2 (CYtochrome P450 family)
- cyp-37A1 (CYtochrome P450 family)
- gon-14 (HAT C-terminal dimerization domain-containing protein)

Set: long defecation cycle WBPhenotype:0000208
